# abnormal femur morphology

Organism: Mus musculus
Source: Mouse Genome Informatics, Mammalian Phenotype annotations of single-gene genotypes

any structural anomaly of the long bone of the thigh

Genes whose perturbation gives this phenotype (72):
- Lrp5 (low density lipoprotein receptor-related protein 5): Lrp5<tm1Jsak>/Lrp5<tm1Jsak> PMID:12509515
- Tgfbr3 (transforming growth factor, beta receptor III): Tgfbr3<tm1Stv>/Tgfbr3<tm1Stv> PMID:12773577
- Ogfod1 (2-oxoglutarate and iron-dependent oxygenase domain containing 1): Ogfod1<tm1a(KOMP)Wtsi>/Ogfod1<tm1a(KOMP)Wtsi>
- Frzb (frizzled-related protein): Frzb<tm1.1Fplu>/Frzb<tm1.1Fplu> PMID:18050203
- Fam20c (FAM20C, golgi associated secretory pathway kinase): Fam20c<tm1Lex>/Fam20c<tm1Lex> PMID:22732358
- Gdf5 (growth differentiation factor 5): Gdf5<bp-H>/Gdf5<bp-H> PMID:5949834
- Smpd3 (sphingomyelin phosphodiesterase 3, neutral): Smpd3<tm1Wst>/Smpd3<tm1Wst> PMID:15764706; Smpd3<fro>/Smpd3<fro> PMID:8456819
- Tent5a (terminal nucleotidyltransferase 5A): Tent5a<m1Mhda>/Tent5a<m1Mhda> PMID:26803617; Tent5a<em1(IMPC)Ccpcz>/Tent5a<em1(IMPC)Ccpcz>
- Sik3 (SIK family kinase 3): Sik3<tm1a(EUCOMM)Hmgu>/Sik3<tm1a(EUCOMM)Hmgu>
- Fbn2 (fibrillin 2): Fbn2<em1(IMPC)Rbrc>/Fbn2<em1(IMPC)Rbrc>
- Spon1 (spondin 1, (f-spondin) extracellular matrix protein): Spon1<tm1Gdpa>/Spon1<tm1Gdpa> PMID:24875054
- Prkd3 (protein kinase D3): Prkd3<Gt(OST191038)Lex>/Prkd3<Gt(OST191038)Lex>
- Bnip2 (BCL2/adenovirus E1B interacting protein 2): Bnip2<tm1b(EUCOMM)Wtsi>/Bnip2<tm1b(EUCOMM)Wtsi>
- Cyp27b1 (cytochrome P450, family 27, subfamily b, polypeptide 1): Cyp27b1<tm1.1Star>/Cyp27b1<tm1.1Star> PMID:12520522; Cyp27b1<tm1b(EUCOMM)Hmgu>/Cyp27b1<tm1b(EUCOMM)Hmgu>
- Ap4e1 (adaptor-related protein complex AP-4, epsilon 1): Ap4e1<tm1a(KOMP)Wtsi>/Ap4e1<tm1a(KOMP)Wtsi>
- Tpo (thyroid peroxidase): Tpo<tee>/Tpo<tee> PMID:24297261
- Col12a1 (collagen, type XII, alpha 1): Col12a1<tm1Debi>/Col12a1<tm1Debi> PMID:21670218
- Fgfr3 (fibroblast growth factor receptor 3): Fgfr3<tm1Dor>/Fgfr3<tm1Dor> PMID:8630492; Fgfr3<tm1Led>/Fgfr3<tm1Led> PMID:8601314
- Ctrc (chymotrypsin C): Ctrc<tm1b(EUCOMM)Hmgu>/Ctrc<tm1b(EUCOMM)Hmgu>
- Src (src proto-oncogene, non-receptor tyrosine kinase): Src<tm2a(EUCOMM)Wtsi>/Src<+>
- Chpf (chondroitin polymerizing factor): Chpf<tm1b(EUCOMM)Hmgu>/Chpf<tm1b(EUCOMM)Hmgu>
- Cpap (centrosome assembly and centriole elongation protein): Cpap<tm1a(EUCOMM)Wtsi>/Cpap<tm1a(EUCOMM)Wtsi>
- Rab33b (RAB33B, member RAS oncogene family): Rab33b<em1Rmr>/Rab33b<em1Rmr> PMID:37359363
- Psph (phosphoserine phosphatase): Psph<tm1a(EUCOMM)Hmgu>/Psph<tm1a(EUCOMM)Hmgu>
- Bmp5 (bone morphogenetic protein 5): Bmp5<se>/Bmp5<se> PMID:24539717
- Duoxa2 (dual oxidase maturation factor 2): Duoxa2<tm1b(KOMP)Wtsi>/Duoxa2<tm1b(KOMP)Wtsi>
- Hoxc10 (homeobox C10): Hoxc10<tm1Emca>/Hoxc10<tm1Emca> PMID:19623272; Hoxc10<tm1Emca>/Hoxc10<+> PMID:19623272
- Lrrk1 (leucine-rich repeat kinase 1): Lrrk1<tm1b(KOMP)Wtsi>/Lrrk1<tm1b(KOMP)Wtsi>
- Col9a1 (collagen, type IX, alpha 1): Col9a1<tm1Jae>/Col9a1<tm1Jae> PMID:8197187
- Il6st (interleukin 6 signal transducer): Il6st<tm1Ard>/Il6st<tm1Ard> PMID:14755335
- Vdr (vitamin D (1,25-dihydroxyvitamin D3) receptor): Vdr<tm1Tyam>/Vdr<tm1Tyam> PMID:15998839
- Igfals (insulin-like growth factor binding protein, acid labile subunit): Igfals<tm1Yrb>/Igfals<tm1Yrb> PMID:12235108
- Sp8 (trans-acting transcription factor 8): Sp8<tm1Aman>/Sp8<tm1Aman> PMID:14597661
- Cst5 (cystatin D): Cst5<tm1Hkaw>/Cst5<tm1Hkaw> PMID:16680148
- Ocln (occludin): Ocln<tm2Sts>/Ocln<tm2Sts> PMID:11102513; Ocln<tm1Sts>/Ocln<tm1Sts> PMID:11102513
- Ror2 (receptor tyrosine kinase-like orphan receptor 2): Ror2<tm1Gdy>/Ror2<tm1Gdy> PMID:10700181
- Col9a2 (collagen, type IX, alpha 2): Col9a2<tm1b(EUCOMM)Wtsi>/Col9a2<tm1b(EUCOMM)Wtsi>
- Kl (klotho): Kl<tm1Lex>/Kl<tm1Lex>; Kl<ecalc1>/Kl<ecalc1> PMID:25860694; Kl<ecalc2>/Kl<ecalc2> PMID:25860694
- Snx10 (sorting nexin 10): Snx10<em1Ael>/Snx10<em1Ael> PMID:32278070; Snx10<em2Ael>/Snx10<em2Ael> PMID:32278070
- Tba: Tba/Tba<+>
- Slc38a2 (solute carrier family 38, member 2): Slc38a2<tm1a(KOMP)Wtsi>/Slc38a2<+>
- Bbln (bublin coiled coil protein): Bbln<tm1(KOMP)Wtsi>/Bbln<tm1(KOMP)Wtsi> PMID:32569872
- Pcsk5 (proprotein convertase subtilisin/kexin type 5): Pcsk5<vcc>/Pcsk5<vcc> PMID:18519639
- Timp1 (tissue inhibitor of metalloproteinase 1): Timp1<tm1b(EUCOMM)Hmgu>/Y
- Ostm1 (osteopetrosis associated transmembrane protein 1): Ostm1<om>/Ostm1<om> PMID:23160729
- M10.17.7Djba: M10.17.7Djba/M10.17.7Djba<+> PMID:14499351
- Csf1 (colony stimulating factor 1 (macrophage)): Csf1<op>/Csf1<op>
- Col1a2 (collagen, type I, alpha 2): Col1a2<tm1b(EUCOMM)Wtsi>/Col1a2<tm1b(EUCOMM)Wtsi>
- Ank (progressive ankylosis): Ank<ank>/Ank<ank> PMID:19257826; Ank<tm1.1Ejr>/Ank<tm1.1Ejr> PMID:19257826; Ank<tm1.1Ejr>/Ank<+> PMID:19257826
- Bgn (biglycan): Bgn<tm1Mfy>/Y PMID:9731537
- Slc10a7 (solute carrier family 10 (sodium/bile acid cotransporter family), member 7): Slc10a7<tm1a(EUCOMM)Hmgu>/Slc10a7<tm1a(EUCOMM)Hmgu> PMID:30082715
- srn (siren): srn/srn
- Tgfb2 (transforming growth factor, beta 2): Tgfb2<tm1Doe>/Tgfb2<tm1Doe> PMID:9217007
- Col1a1 (collagen, type I, alpha 1): Col1a1<Aga2>/Col1a1<+> PMID:18248096; Col1a1<m1Btlr>/Col1a1<m1Btlr> PMID:28916811; Col1a1<M1Jrt>/Col1a1<+> PMID:24443344
- Mstn (myostatin): Mstn<tm1Sjl>/Mstn<tm1Sjl> PMID:12704695
- Dh (dominant hemimelia): Dh/Dh<+> PMID:14444358
- Pcolce (procollagen C-endopeptidase enhancer protein): Pcolce<tm1Dgr>/Pcolce<tm1Dgr> PMID:16354695
- Irs1 (insulin receptor substrate 1): Irs1<Sml>/Irs1<Sml> PMID:20032200; Irs1<Sml>/Irs1<+> PMID:20032200
- Thbs3 (thrombospondin 3): Thbs3<tm1Bst>/Thbs3<tm1Bst> PMID:15964815
- Pitx1 (paired-like homeodomain transcription factor 1): Pitx1<tm1Rsd>/Pitx1<tm1Rsd> PMID:10049363; Pitx1<em1(IMPC)Wtsi>/Pitx1<+>
- Foxc1 (forkhead box C1): Foxc1<ch>/Foxc1<ch>
- Col10a1 (collagen, type X, alpha 1): Col10a1<tm1Ksec>/Col10a1<tm1Ksec> PMID:22692895
- Notch2 (notch 2): Notch2<tm2.2Ecan>/Notch2<+> PMID:28592489
- stm (stumpy): stm/stm PMID:641946
- Runx2 (runt related transcription factor 2): Runx2<tm1Kish>/Runx2<tm1Kish> PMID:9182763
- Zmpste24 (zinc metallopeptidase, STE24): Zmpste24<tm1Otin>/Zmpste24<tm1Otin> PMID:11923874
- Ppib (peptidylprolyl isomerase B): Ppib<Gt(RST139)Byg>/Ppib<Gt(RST139)Byg> PMID:24968150
- P3h1 (prolyl 3-hydroxylase 1): P3h1<tm1Dgen>/P3h1<tm1Dgen> PMID:20363744
- Galnt3 (polypeptide N-acetylgalactosaminyltransferase 3): Galnt3<tm1Mjec>/Galnt3<tm1Mjec> PMID:19213845
- Gpr87 (G protein-coupled receptor 87): Gpr87<tm1Lex>/Gpr87<tm1Lex>
- Fgf23 (fibroblast growth factor 23): Fgf23<tm1Blan>/Fgf23<tm1Blan> PMID:15579309
- Nos3 (nitric oxide synthase 3, endothelial cell): Nos3<tm1Plh>/Nos3<tm1Plh> PMID:11141498

Further genes annotated to more specific terms (147):
Gy, Gnas, Npr2, Slc39a14, Pign, Rgsc216, Cdk10, Rgn, Bpnt2, Son, cby, Tnfsf11, Nlrp3, Tg, Idua, Msx2, Scube2, Esr1, Cilk1, Pthlh, Cxxc5, Tmem263, Ghrhr, Rpl5, Aktip,
Ift172, Inpp4b, Lep, Clec2d, Prkg2, Ezh2, Arsb, Tnfrsf11b, Itln1, Pip4k2b, Gpc6, Notum, Mc3r, hydro, Drd2, Gli2, Pbx4, Cnn1, Phex, Npffr2, Ptpn11, Agpat2, Epyc, F2r, Vkorc1,
Hells, Nabp2, Duox2, Socs2, Ccn3, Rgsc5, Ebf2, Thrb, Pls3, Cbs, Stac3, Evc, Jdp2, Runx3, Acvr1, Traf6, tch, Ptpn2, M14104Asr, Xylt1, Cemip, Inpp5d, Acan, Pax8, Slc13a1,
Il10, Esr2, Lepr, Pbxip1, Ibsp, B3gat3, Stim1, Slc5a1, Pappa2, Dym, Clec11a, Tmem53, Mir188, Postn, Slc24a3, Evc2, Gsc, Col2a1, Chsy1, Sost, Twsg1, Gulo, Thra, Ggt1, Nbr1,
Mir140, Sh3pxd2b, Asap1, Chsy3, Kpna6, Tbx4, Rpl38, Fgf9, Ghr, Itga10, Csgalnact1, Lrp4, Sfrp4, Acp5, Chst11, Fshr, Tshr, Cant1, Cav1, Irak3, Ager, Dmp1, Egr2, Hspg2, Fam20b,
Arid4a, Wnt16, Scube3, Klf10, Tbx15, Mmp9, Phospho1, Galc, Comp, Gper1, Rin3, Zfhx4, Bmncr, Ifitm5, P2rx7, Gli3, Arhgap1, Lgals3, Wdr4, Uxs1, Mmp13, Clstn3

Identifier: MP:0000559
Parent terms: is a abnormal hindlimb stylopod morphology; is a abnormal limb long bone morphology
Child terms with annotated genes: absent femur (1); bowed femur (3); abnormal trochanter morphology (6); decreased diameter of femur (16); increased diameter of femur (11); increased internal diameter of femur (3); decreased internal diameter of femur (4); abnormal femur compact bone thickness (23); decreased femoral compact bone area (5); increased femoral compact bone area (2); abnormal femur head morphology (3); abnormal femur neck morphology (4); club-shaped femur (2); increased femur size (8); decreased femur size (134); femur fracture (3)
